# ROR2 (ROR family WNT receptor 2)

Organism: Homo sapiens
Source: KEA3, mentha library
Content: binding partners from mentha

Interacting proteins (67):
DUSP14, PTPN7, HSP90AB1, STYX, PPP3CB, MAGED1, ZMYM4, TAB1, ALG13, ILKAP, PTPN6, FOSB, PTPRR, MOV10, KRTAP6-2, DUSP18, KRTAP7-1, DUSP21, MTMR9, STOX1, RBPMS, DAB1, NXF1, DDIT4L, DUSP19,
PPM1A, WNT1, SOX14, POU2AF1, TMEM17, RHOXF2, PRKAB2, DUSP6, CRX, MTMR2, DUSP10, TPTE, MAP3K7, DAZAP2, PTPN11, HSP90AA1, CDC14A, MSX2, NTRK1, DUSP29, TLX3, PPM1B, PRR20A, ROR2, MTMR6,
EYA2, FAM168B, DSCR10, CDC25C, CREM, BHLHE40, PLA2G10, MTMR1, LHX6, LINC00311, ARID5A, PITX1, IKBKG, DUSP1, PPM1F, PTPN12, TMEM216
